Gene set: PMC8784893-00375-2021.tableS6.xlsx-NR3C1 Interactors - Lung funct-Table S6 Gene Candidates Linked To Lung Function Shrine Et Al Nat Genet 2019 And Coding For NR3C1 Interactors NR3C1
Species: Homo sapiens
Database: Enrichr library Rummagene transcription factors
Study: PMC8784893
Set type: gene sets mined from supplementary tables of open-access papers
Resource: https://rummagene.com/

Genes (16):
- ALX1 (ALX homeobox 1)
- AP3B1 (adaptor related protein complex 3 subunit beta 1)
- CAMK2G (calcium/calmodulin dependent protein kinase II gamma)
- ELAVL2 (ELAV like RNA binding protein 2)
- FKBP4 (FKBP prolyl isomerase 4)
- JCAD (junctional cadherin 5 associated)
- JMJD1C (jumonji domain containing 1C)
- LMOD1 (leiomodin 1)
- MTCL1 (microtubule crosslinking factor 1)
- NCOR1 (nuclear receptor corepressor 1)
- OTUD4 (OTU deubiquitinase 4)
- PITPNM3 (PITPNM family member 3)
- SATB2 (SATB homeobox 2)
- SMARCA2 (SWI/SNF related BAF chromatin remodeling complex subunit ATPase 2)
- TRIP11 (thyroid hormone receptor interactor 11)
- ZFP82 (ZFP82 zinc finger protein)
